Signature: Lymphoma_Chan01_8genes_ABLSubtype
Species: Homo sapiens
Database: GeneSigDB
Description: Table1b. Genes differentially expressed in two subtypes of DLBCL: Most unique for DLBCL  ABL subtype
Tissue: Lymphoma
Study organism: Human
Platform: Custom cDNA Array
Source paper: PMID 11757704, Table1b1

Genes (7):
- CCND2 (cyclin D2)
- DCTD (dCMP deaminase)
- ETV6 (ETS variant transcription factor 6)
- KCNA3 (potassium voltage-gated channel subfamily A member 3)
- MCL1 (MCL1 apoptosis regulator, BCL2 family member)
- MZF1 (myeloid zinc finger 1)
- PTPN2 (protein tyrosine phosphatase non-receptor type 2)
